Set: HP_MOTOR_DELAY
Species: Homo sapiens
Database: MSigDB 2026.2.Hs, Human Phenotype Ontology
Description: Motor delay. A type of Developmental delay characterized by a delay in acquiring motor skills. [https://orcid.org/0000-0002-0736-9199]
Exact source: HP:0001270

Members (1150):
AARS2 ABCA12 ABCA2 ABCB7 ABCC8 ACADSB ACAT1 ACBD5 ACBD6 ACP5 ACTA1 ACTB ACTN2 ADA ADA2 ADAMTS2 ADAMTSL2 ADARB1 ADCY5 ADGRG1 ADGRL1 ADNP AEBP1 AGK AGO1
AGO2 AGR2 AGTPBP1 AHCY AHDC1 AHI1 AIPL1 ALDH18A1 ALDH5A1 ALDOA ALG12 ALG14 ALG2 ALMS1 ALPK3 ALS2 AMFR AMN AMPD2 ANAPC7 ANKRD17 ANTXR1 AP1S2 AP3B1 AP3B2
AP4B1 AP4E1 AP4S1 APC2 APTX ARCN1 ARHGEF2 ARID1B ARID2 ARL13B ARPC4 ASAH1 ASCC3 ASL ASPA ASPM ASPNAT ASXL3 ATG5 ATG7 ATL1 ATP10A ATP13A2 ATP1A1 ATP1A3
ATP2A1 ATP2B3 ATP5F1A ATP5F1D ATP5F1E ATP5MK ATP5PO ATP6AP2 ATP6V0A1 ATP6V0A2 ATP6V1A ATP6V1E1 ATP9A ATPAF2 ATRX ATXN7 ATXN7L3 AUH AUTS2 AXIN1 B3GALT6 B3GAT3 B4GALT7 BAIAP2 BAP1
BCAS3 BCKDK BCL11A BCL11B BCOR BCORL1 BICD2 BIN1 BMP1 BMPR1A BNIP1 BORCS8 BPTF BRAF BRAT1 BSND CABP4 CACHD1 CACNA1C CACNA1G CACNA1S CADM3 CAMK2A CAMK2B CANT1
CARS1 CASK CCBE1 CCDC134 CCDC22 CCDC78 CCNK CCT3 CDC40 CDCA7 CDH11 CDH2 CDH23 CDK10 CDK13 CDK5 CDK8 CDKL5 CDKN1C CELF2 CEP290 CEP295 CFAP20 CFL2 CHAMP1
CHASERR CHD3 CHD5 CHD7 CHD8 CHKA CHKB CHMP1A CHRNA1 CHRNB1 CHRND CHRNE CHST14 CHST3 CIC CILK1 CIT CLCN3 CLCN6 CLCN7 CLCNKA CLCNKB CLDN11 CLP1 CLPB
CNKSR2 CNOT2 CNOT3 CNTNAP2 COA8 COASY COG1 COG3 COG4 COG5 COL12A1 COL13A1 COL1A1 COL1A2 COL25A1 COL2A1 COL3A1 COL4A2 COL5A1 COL5A2 COL6A1 COL6A2 COL6A3 COPB1 COQ2
COQ4 COQ7 COX10 COX15 COX18 COX6B1 COXFA4 CPE CPLX1 CPSF3 CPT1A CRAT CRB1 CRBN CREBBP CRELD1 CRPPA CRX CSGALNACT1 CSNK2A1 CSNK2B CSTF2 CTBP1 CTCF CTDP1
CTNNA2 CTNNB1 CUBN CUL3 CUL4B CUX1 CWC27 CYP27B1 CYP2R1 CYP2U1 CYP3A4 DAG1 DAGLA DAND5 DARS1 DARS2 DCPS DCX DDC DDOST DDR2 DEAF1 DHPS DHRS3 DHX30
DLAT DLG3 DLK1 DMD DMXL2 DNAJB4 DNAJC19 DNAJC21 DNASE2 DNM1L DNM2 DOCK3 DOLK DONSON DOT1L DPAGT1 DPF2 DPH2 DPM3 DPYD DPYSL5 DSE DST DYM DYNC1H1
DYNC1I2 DYRK1A EBF3 EEFSEC EFEMP2 EGR2 EHMT1 EIF2AK1 EIF2B4 EIF3F EIF4A2 ELFN1 ELN ELOVL1 EMILIN1 EN1 EP300 EPG5 EPRS1 ERF ERI1 ERLIN1 ERLIN2 ESAM ESPN
EXOC6B EXOSC2 EXOSC3 EXOSC8 EXOSC9 EXT2 EXTL3 FAR1 FARSB FASTKD2 FASTKD5 FBLN1 FBLN5 FBN1 FBN2 FBXL3 FBXO11 FBXW11 FDX2 FDXR FEM1B FGD4 FGF3 FGFR3 FIG4
FILIP1 FITM2 FKBP14 FKRP FKTN FLG FLNA FLRT1 FLVCR1 FMR1 FNIP1 FOXG1 FOXP1 FRA10AC1 FRMD5 FRMPD4 FTH1 FTSJ1 FUCA1 FUS FXR1 FZD4 GAA GABBR1 GABBR2
GABRA5 GALC GALE GALK1 GALNS GALNT2 GAN GARS1 GATM GBA1 GBF1 GCK GDAP1 GDF6 GEMIN4 GEMIN5 GET4 GFM1 GFPT1 GGPS1 GHR GINS3 GJA1 GJB1 GJC2
GLE1 GLRB GLS GMNN GMPPB GNAI1 GNB5 GNE GNPTAB GPC3 GPRC5B GPSM2 GRB10 GRIA1 GRIA3 GRIA4 GRIK2 GRIN1 GRIN2B GRM1 GTF2E2 GTF2H4 GTPBP1 GTPBP2 GUCY2D
GUSB H19 H3-3A H4C5 HACD1 HADH HADHA HADHB HARS1 HDAC4 HECTD4 HECW2 HELLS HEPACAM HERC2 HGSNAT HIBCH HID1 HIVEP2 HK1 HMBS HMGA2 HNMT HNRNPA2B1 HNRNPC
HNRNPK HOXA1 HPDL HPRT1 HS2ST1 HS6ST2 HSD17B4 HUWE1 HYCC1 IARS2 IDH1 IFT140 IFT27 IFT52 IFT74 IGF1 IGF1R IGF2 IL1RN IL37 IL6ST IMPDH1 INPP4A INPP5E INPP5K
INPPL1 INS INTS11 IPO8 IQCB1 IQSEC1 ITCH ITGA7 ITPR1 ITPR3 IVD JAG1 JKAMP JPH1 KARS1 KAT6A KAT6B KAT8 KATNB1 KBTBD13 KCNA1 KCNA4 KCNC3 KCNH5 KCNJ11
KCNJ13 KCNK4 KCNN2 KCNQ2 KDELR2 KDM1A KDM2B KDM3B KDM4B KDM5B KDM5C KDM6A KDM6B KIAA0753 KICS2 KIDINS220 KIF14 KIF21A KIF7 KLC2 KLHL15 KLHL20 KLHL40 KLHL41 KMT2A
KMT2B KMT2C KMT2D KMT2E KPNA3 KPTN KRAS KY LAMA1 LAMA2 LAMB1 LAMB2 LAMP2 LARGE1 LARS1 LARS2 LBR LCA5 LGI1 LIAS LIG1 LINGO1 LINS1 LIPT2 LMBRD2
LMNA LMNB1 LMNB2 LMOD3 LMX1B LNPK LONP1 LRAT LRP4 LRP5 LRRC32 LRRC7 LSS LTBP1 LTBP4 LYRM4 MACF1 MADD MAGEL2 MAN1B1 MAN2B1 MAN2B2 MAN2C1 MAOA MAP2K1
MAP2K2 MAP3K20 MAPRE2 MARK2 MARS1 MAU2 MBD5 MBOAT7 MBTPS1 MBTPS2 MCEE MCM3AP MDGA2 MDH2 MECP2 MECR MED12 MED12L MED13 MED13L MED16 MED27 MEF2C MEG3 MEGF10
MEGF8 MESD MFF MFN2 MICOS13 MICU1 MID1 MINPP1 MKRN3 MKS1 MLC1 MLIP MMAB MMP13 MN1 MOCS3 MORC2 MPDZ MPV17 MPZ MRAS MRPS14 MRPS25 MSL2 MSL3
MSTO1 MT-ATP6 MT-ATP8 MT-CO1 MT-CO2 MT-CO3 MT-ND1 MT-ND4 MT-ND5 MT-ND6 MT-TE MT-TF MT-TH MT-TL1 MT-TN MT-TQ MT-TS1 MT-TS2 MT-TW MTM1 MTMR14 MTMR2 MTPAP MUSK MYCN
MYF6 MYH3 MYH7 MYL1 MYL2 MYMK MYO18B MYO7A MYO9A MYOD1 MYPN MYRF MYT1L NAA10 NAA15 NAA20 NAA60 NALCN NANS NARS1 NAV3 NBEA NBN NCAPG2 NCDN
NDC1 NDP NDRG1 NDST1 NDUFA1 NDUFA12 NDUFA8 NDUFS2 NEB NEDD4L NEFL NEK1 NEU1 NEUROD2 NEXMIF NFASC NFIA NFIB NFIX NFU1 NGLY1 NIPA1 NIPA2 NIPBL NKX2-1
NKX2-5 NKX3-2 NKX6-2 NMNAT1 NONO NOTCH3 NOVA2 NPAP1 NPHP1 NRAP NRAS NRCAM NSD1 NSRP1 NSUN6 NT5C2 NTNG1 NTNG2 NUBPL NUDT2 NUP54 NUS1 ODC1 OFD1 OGDH
OPA1 OPHN1 ORC6 OTUD6B OTUD7A OTX2 PACS2 PACSIN3 PAFAH1B1 PAK1 PAK3 PAX3 PAX7 PBX1 PCBD1 PCDH15 PCDH19 PCYT1A PCYT2 PDE10A PDHA1 PDK3 PDX1 PET117 PGAP1
PGAP2 PGAP3 PGM1 PGM2L1 PHEX PHKA2 PHKB PHKG2 PHOX2A PI4K2A PI4KA PIEZO2 PIGA PIGC PIGG PIGO PLAA PLAG1 PLEC PLOD1 PLP1 PLPBP PLS1 PLXND1 PMP22
PMPCA PNKP PNP PNPLA2 POGZ POLD3 POLR1A POLR1C POLR1D POLR2A POLR3B POLR3GL POLR3K POMGNT1 POMGNT2 POMK POMT1 POMT2 POR PPFIA3 PPFIBP1 PPIB PPIL1 PPP1R13L PPP2CA
PPP2R1A PPP2R5C PPP2R5D PRDM13 PREPL PRIM1 PRKRA PRMT7 PRPH2 PRPS1 PRR12 PRX PSMB1 PSMC3 PSMD12 PSMG2 PTBP1 PTCH1 PTEN PTH1R PTPMT1 PTPRQ PTRH2 PTS PUM1
PURA PUS7 PWAR1 PWRN1 PYCR1 PYGL QRICH1 RAB11B RAB3GAP1 RAB3GAP2 RAC1 RAD51 RAI1 RALA RALGAPA1 RAP1B RAP1GDS1 RARS1 RBL2 RBM8A RBPJ RBSN RCC1 RD3 RDH12
RECQL4 REPS1 RETREG1 REV3L RFC4 RFX7 RIPK4 RMP64 RNF125 RNF170 RNF220 RNH1 RNU12 RNU2-2 RNU4-2 RNU5B-1 RNU6ATAC ROBO3 ROGDI ROR1 RORA RPE65 RPGRIP1 RPL10 RPS23
RPS6KA3 RRAS2 RSPRY1 RSRC1 RTL1 RTN2 RUBCN RUSC2 RYR1 RYR3 SAMD9 SARDH SATB1 SBF2 SCAF4 SCN11A SCN1A SCN2A SCN4A SCN8A SCO1 SCO2 SCYL1 SDHA SDHAF1
SDHB SDHD SEC24D SEL1L SELENOI SELENON SEMA6B SEPSECS SERPINF1 SERPINH1 SET SETBP1 SETD1A SETD5 SFXN4 SGMS2 SGSM3 SH2B1 SH3PXD2B SH3TC2 SHANK3 SHMT2 SHOC2 SIAH1 SIGMAR1
SIK3 SIM1 SIN3A SKOR2 SLC12A2 SLC12A6 SLC16A2 SLC18A2 SLC1A3 SLC1A4 SLC25A1 SLC25A12 SLC25A15 SLC25A42 SLC25A46 SLC2A1 SLC31A1 SLC32A1 SLC37A4 SLC39A13 SLC39A8 SLC5A7 SLC6A1 SLC6A11 SLC6A3
SLC6A8 SLC9A1 SLC9A6 SLC9A7 SMARCA2 SMARCAL1 SMARCD1 SMC1A SMC3 SMC5 SMPD1 SNAP25 SNORD115-1 SNORD116-1 SNRPN SNUPN SNX14 SON SORD SOX4 SOX5 SP7 SPARC SPART SPATA7
SPEG SPEN SPG11 SPG21 SPOP SPR SPRED1 SPTAN1 SPTBN1 SPTBN2 SPTBN4 SPTLC1 SPTLC2 SPTSSA SRCAP SRD5A3 SRPK3 SRRM2 SRSF1 STAC3 STAG2 STAT3 STS STT3A STXBP1
SUCLA2 SUCLG1 SUPT16H SUPT7L SURF1 SVBP SYNE1 SYNGAP1 SYT1 SYT2 TACO1 TAF1 TAF4 TAF8 TAFAZZIN TAMM41 TANC2 TANGO2 TAOK1 TARDBP TBC1D24 TBCB TBCK TBK1 TBR1
TCF20 TCF4 TENT5A TET3 TFG TG TGFB3 TH THG1L TIMM50 TK2 TKFC TLK2 TM2D3 TMCO1 TMEM106B TMEM107 TMEM147 TMEM163 TMEM222 TMEM38B TMEM63A TMEM63C TMEM94 TMTC3
TNFRSF11A TNFRSF11B TNNC2 TNNT1 TNPO3 TNR TNRC6B TOR1A TPM2 TPM3 TRA2B TRAF7 TRAPPC10 TRAPPC6B TRAPPC9 TRIM2 TRIM8 TRIO TRIP11 TRIP12 TRIP4 TRIT1 TRMT1 TRMT10A TRMT2B
TRMU TRNT1 TRPM3 TRPV4 TRPV6 TRRAP TSEN15 TSEN2 TSEN34 TSEN54 TSHB TSHR TSPAN12 TSPOAP1 TTC5 TTI1 TTI2 TTN TUBA1A TUBA4A TUBB TUBB2B TUBB3 TUBB4A TUBB4B
TUBG1 TULP1 UBA1 UBA2 UBAP2L UBE2A UBE3A UBE3B UBE3C UBQLN2 UBR5 UGDH UGGT1 UGP2 UNC13A UPB1 UQCRFS1 USH1C USH1G USP45 VAMP1 VARS1 VDR VLDLR VMA21
VPS13B VPS13D VPS33A VPS35L VPS41 VPS4A VPS51 VRK1 WAC WASF1 WASHC4 WBP4 WDR26 WDR4 WDR45 WDR62 WDR73 WDR81 WDR83OS WLS WSB2 WWOX XYLT1 YARS1 YARS2
YIF1B YME1L1 YWHAZ YY1 ZBTB11 ZBTB24 ZBTB7A ZC4H2 ZEB2 ZFX ZIC1 ZIC4 ZMIZ1 ZMYM3 ZMYND11 ZNF142 ZNF148 ZNF407 ZNF408 ZNF462 ZNF592 ZNF711 ZRSR2 ZSCAN10 ZSWIM6
